microRNA set: negative regulation of telomere maintenance
Species: Homo sapiens
Database: miEAA, miRPathDB GO Biological process mature

microRNAs (8):
hsa-miR-223-3p, hsa-miR-572, hsa-miR-96-5p, hsa-miR-4747-3p, hsa-miR-100-5p, hsa-miR-410-3p, hsa-miR-186-5p, hsa-miR-6070
